Formation of the nephric duct
Homo sapiens, Harmonizome dataset Reactome Pathways 2024

Link: https://reactome.org/PathwayBrowser/#/R-HSA-9830364
Set type: pathway
Association: protein-pathway associations from curated pathways
Measurement: association by literature curation

Genes (18):
- BMP4 (bone morphogenetic protein 4)
- CTNNB1 (catenin beta 1)
- EMX2 (empty spiracles homeobox 2)
- FGF2 (fibroblast growth factor 2)
- GATA3 (GATA binding protein 3)
- HOXA6 (homeobox A6)
- HOXB4 (homeobox B4)
- ID4 (inhibitor of DNA binding 4)
- LHX1 (LIM homeobox 1)
- MECOM (MDS1 and EVI1 complex locus)
- NPNT (nephronectin)
- OSR1 (odd-skipped related transcription factor 1)
- PAX2 (paired box 2)
- PAX8 (paired box 8)
- PCDH19 (protocadherin 19)
- PLAC8 (placenta associated 8)
- RET (ret proto-oncogene)
- WFDC2 (WAP four-disulfide core domain 2)
